# Worth syndrome

Organism: Mus musculus
Source: Alliance of Genome Resources disease annotations
Evidence codes: IEA electronic annotation

A hyperostosis that has material basis in a mutation in the LRP5 gene which results in increased bone density and bony structures located in palate.

Associated genes (1):
- Lrp5 (low density lipoprotein receptor-related protein 5): implicated via orthology, IEA based on LRP5 (Hsa)

Identifier: DOID:0080037
Synonyms: autosomal dominant endosteal hyperostosis; autosomal dominant osteosclerosis; autosomal dominant osteosclerosis, Worth type; autosomal dominant osteosclerosis, Worth type with torus palatinus; benign form of Worth hyperostosis corticalis generalisata with torus platinus; benign hyperostosis corticalis generalisata
Parent terms: is a autosomal dominant disease; is a osteopetrosis; is a hyperostosis; is a syndrome; is a osteosclerosis; is a Craniofacial Abnormalities
